Gene set: CEBPD_HepG2_hg19_2 (part 2 of 2)
Species: Homo sapiens
Database: Harmonizome dataset ENCODE Transcription Factor Binding Site Profiles
Set type: transcription factor binding site profile
Association: gene-transcription factor binding site profile associations by binding of transcription factor near transcription start site of gene in cell line
Measurement: transcription factor DNA-binding by ChIP-seq

Genes, continued:
MRPL46, MRPL47, MRPL48, MRPL55, MRPL57, MRPL58, MRPS11, MRPS15, MRPS17, MRPS18C, MRPS24, MRPS25, MRPS26, MRPS30, MRPS31, MRPS34, MRPS5, MRPS6, MRPS7, MRTFB, MSH2, MSH6, MSL1, MSL2, MSRA,
MSRB1, MSRB2, MST1, MST1L, MST1P2, MSTO1, MSTO2P, MSX1, MT1F, MT2A, MTAP, MTBP, MTCH1, MTERF3, MTERF4, MTF2, MTFMT, MTG1, MTG2, MTHFD1L, MTHFD2, MTHFD2L, MTHFR, MTHFSD, MTIF2,
MTMR4, MTMR9, MTNAP1, MTO1, MTRF1L, MTRFR, MTSS2, MTTP, MTUS1, MTX2, MVD, MXD1, MXRA7, MYADM, MYBBP1A, MYBL1, MYBL2, MYC, MYD88, MYG1, MYH10, MYH7B, MYL6, MYLIP, MYLK3,
MYO1C, MYO9A, MYPOP, MZT2B, N4BP2, N4BP2L1, NAA20, NAA30, NAA50, NAA80, NAAA, NAB1, NAB2, NABP1, NADK2, NAE1, NAGK, NANOS1, NAPA, NARF, NARS1, NARS2, NASP, NAT10, NAXD,
NBEAL1, NBPF1, NBR2, NCAPD3, NCAPG2, NCAPH, NCAPH2, NCKIPSD, NCOA2, NCOA3, NCOA4, NCOA5, NCOA7, NCOR1, NCSTN, NDE1, NDEL1, NDRG1, NDRG2, NDUFA10, NDUFA12, NDUFA13, NDUFA7, NDUFAB1, NDUFAF1,
NDUFAF3, NDUFAF4, NDUFAF7, NDUFB10, NDUFB11, NDUFB3, NDUFB5, NDUFB6, NDUFB7, NDUFC2, NDUFC2-KCTD14, NDUFS3, NDUFS4, NDUFS6, NDUFS7, NEAT1, NECAB3, NECAP1, NEDD1, NEDD4, NEDD4L, NEDD8, NEDD8-MDP1, NELFA, NELFB,
NELFCD, NEMP2, NENF, NEU1, NEU3, NEURL2, NFAT5, NFATC3, NFATC4, NFE2L1, NFE2L2, NFIL3, NFKBIA, NFKBIE, NFKBIL1, NFRKB, NFS1, NFX1, NFXL1, NGRN, NHEJ1, NHERF1, NHSL3, NID1, NIF3L1,
NIFK, NINJ1, NINL, NIP7, NIPA2, NIPSNAP2, NISCH, NIT1, NKAP, NKAPP1, NKD1, NKIRAS1, NKIRAS2, NKTR, NME1, NME1-NME2, NME3, NME6, NMNAT1, NMRAL1, NMRK1, NMT2, NOA1, NOB1, NOC2L,
NOC3L, NOC4L, NOL10, NOL11, NOL3, NOL4L, NOL7, NOLC1, NOM1, NOP2, NOP56, NOP58, NOP9, NOS1AP, NOSIP, NOTUM, NOXA1, NPB, NPC1, NPC1L1, NPDC1, NPHP1, NPHP3, NPHP3-ACAD11, NPHP3-AS1,
NPLOC4, NPM1, NPM2, NPTXR, NQO2, NR0B2, NR1H2, NR1H3, NR1H4, NR2C2, NR2F1, NR3C2, NRAS, NRBF2, NRBP1, NRDC, NRM, NRSN2, NSA2, NSFL1C, NSL1, NSMCE1, NSMCE2, NSRP1, NSUN4,
NSUN5, NT5C, NT5DC1, NT5DC2, NT5DC3, NTAN1, NTHL1, NUBP2, NUBPL, NUCKS1, NUCLEOLIN, NUDCD1, NUDT16L1, NUDT21, NUF2, NUFIP2, NUMB, NUP133, NUP153, NUP160, NUP35, NUP37, NUP54, NUP98, NUTF2,
NXF1, NXN, OAT, OAZ1, OBSL1, OCEL1, ODAD4, ODC1, ODF2, OGDH, OGFOD1, OGFOD3, OGFR, OGT, OLA1, OLMALINC, OMA1, OPA1, OPLAH, OPN3, OR6A2, ORAI1, ORAI3, ORC1, ORC4,
ORC5, ORMDL1, ORMDL3, OSBPL11, OSBPL6, OSBPL8, OSER1, OSMR, OST4, OSTF1, OTUD5, OTUD7B, OTX1, OVCA2, OXLD1, OXNAD1, P2RX4, P2RY8, P3H1, P3H4, P4HA1, P4HB, PA2G4, PABPC1, PABPC4,
PABPN1, PACRG, PACS2, PACSIN2, PAF1, PAFAH2, PAGR1, PAIP2, PAK1IP1, PALB2, PANK1, PANK2, PANK3, PAOX, PAPSS1, PARD6A, PARD6B, PARN, PARP2, PARP8, PARPBP, PATL1, PATZ1, PAXBP1-AS1, PBLD,
PBOV1, PBRM1, PBX2, PCBP1, PCBP1-AS1, PCBP2, PCF11, PCGF1, PCGF2, PCID2, PCIF1, PCK1, PCK2, PCMT1, PCMTD2, PCNA, PCNA-AS1, PCNT, PCNX4, PCSK4, PCSK6, PCSK9, PCTP, PCYOX1, PCYT2,
PDAP1, PDCD2, PDCD4, PDCD5, PDCD6, PDCD6IP, PDCD7, PDCL3, PDE12, PDE7A, PDE8A, PDF, PDHX, PDIA3, PDIA6, PDLIM2, PDLIM7, PDP2, PDRG1, PDS5A, PDSS2, PDXDC1, PEAK1, PEBP1, PECR,
PEDS1, PEDS1-UBE2V1, PEG10, PEG3, PELI1, PELP1, PEMT, PER2, PER3, PERP, PET117, PEX10, PEX13, PEX16, PEX19, PEX3, PEX39, PEX6, PFDN2, PFKFB4, PFKM, PFN1, PFN2, PGAM5, PGAP2,
PGAP3, PGBD1, PGC, PGF, PGK1, PGM3, PGRMC1, PGRMC2, PGS1, PHACTR4, PHAF1, PHAX, PHC3, PHF1, PHF10, PHF14, PHF23, PHF8, PHGDH, PHLDA1, PHLPP1, PHPT1, PHTF2, PHYH, PI4KA,
PIAS4, PIGG, PIGL, PIGT, PIGU, PIGV, PIGY, PIH1D1, PIK3CA, PIK3R1, PIK3R3, PIKFYVE, PIM1, PIM2, PIM3, PIP4K2B, PIP4P1, PITHD1, PITRM1, PJVK, PKIB, PKIG, PKM, PKN1, PKP4,
PLA2G15, PLAG1, PLAGL2, PLCG1, PLD1, PLD2, PLD3, PLEKHG2, PLEKHG4, PLEKHH3, PLEKHJ1, PLEKHM3, PLEKHO2, PLIN2, PLK1, PLK3, PLK4, PLOD2, PLPP1, PLRG1, PLXNB1, PM20D2, PMM1, PMM2, PMPCA,
PMS1, PMS2, PNKD, PNMA1, PNN, PNO1, PNP, PNPLA2, PNPLA3, PNPT1, PNRC1, PNRC2, POC1A, POC5, POFUT1, POGLUT2, POGZ, POLD1, POLD4, POLDIP2, POLDIP3, POLE4, POLG, POLG2, POLH,
POLI, POLQ, POLR1A, POLR1B, POLR1C, POLR1E, POLR1H, POLR2A, POLR2B, POLR2C, POLR2D, POLR2G, POLR2H, POLR2J4, POLR2L, POLR3D, POLR3E, POLR3F, POLR3G, POMT2, PON2, POP1, POR, POU2F1, PPFIA1,
PPIA, PPIG, PPIL3, PPL, PPM1B, PPM1D, PPM1G, PPP1CA, PPP1CB, PPP1CC, PPP1R12A, PPP1R12C, PPP1R15A, PPP1R15B, PPP1R2, PPP1R26, PPP1R27, PPP1R35, PPP1R3C, PPP1R3D, PPP1R3E, PPP1R8, PPP2R3C, PPP2R5B, PPP3CA,
PPP3CA-DT, PPP3CB, PPP3CC, PPP3R1, PPP4C, PPP4R1L, PPP6R1, PRADC1, PRDM10, PRDM10-DT, PRDM4, PRDX1, PRDX2, PRDX3, PRDX5, PREB, PREPL, PRICKLE4, PRIMPOL, PRKAA1, PRKAA2, PRKACA, PRKAG1, PRKAR1A, PRKCA,
PRKCI, PRKDC, PRKN, PRKRA, PRM1, PRM2, PRMT1, PRMT2IP, PRMT3, PRMT5, PRMT7, PRMT9, PRNP, PRODH2, PRORP, PROS1, PROX1, PRPF38A, PRPF38B, PRPF4, PRPF40A, PRPF40B, PRPF8, PRPSAP1, PRPSAP2,
PRRC1, PRRG2, PRRG4, PRSS27, PRTG, PSAP, PSAT1, PSCA, PSMA3-AS1, PSMA4, PSMA6, PSMA7, PSMB1, PSMB3, PSMB4, PSMB5, PSMC3IP, PSMD12, PSMD13, PSMD3, PSMD6, PSMD8, PSME1, PSME2, PSME3,
PSME4, PSMG3, PSMG4, PTBP1, PTCD1, PTCD3, PTDSS1, PTEN, PTGES2, PTGES3, PTGR2, PTK2B, PTMA, PTP4A1, PTPA, PTPN1, PTPN11, PTPN12, PTPN18, PTPN2, PTPN4, PTPN9, PTPRG, PTPRH, PTPRK,
PTRHD1, PTS, PURA, PUS10, PUS7, PUS7L, PUSL1, PXDC1, PXT1, PYCR1, PYCR2, PYGB, PYM1, PYROXD2, QDPR, QKI, QNG1, QPRT, QTMAN, R3HCC1, R3HDM4, RAB10, RAB11A, RAB11FIP1, RAB11FIP2,
RAB14, RAB1A, RAB20, RAB22A, RAB28, RAB2A, RAB2B, RAB30, RAB33B, RAB34, RAB35, RAB3D, RAB42, RAB5B, RAB5IF, RAB6A, RAB7A, RAB8B, RAB9A, RABEPK, RABGEF1, RABGGTA, RABGGTB, RABIF, RACK1,
RAD17, RAD23A, RAD23B, RAD54L, RALGAPA2, RALGAPB, RALGDS, RALY, RANBP1, RANBP10, RANBP6, RANGAP1, RAP1B, RAP1GAP, RAPH1, RARS1, RASA1, RASSF3, RASSF7, RASSF9, RBBP5, RBBP6, RBBP8, RBBP9, RBCK1,
RBFA, RBFOX2, RBL1, RBM10, RBM12, RBM14, RBM14-RBM4, RBM15, RBM15B, RBM28, RBM34, RBM39, RBM4, RBM45, RBM7, RBMS1, RBMX, RBP4, RBP5, RBPJ, RBPMS, RBSN, RBX1, RC3H2, RCBTB2,
RCC1, RCC1L, RCE1, RCOR1, RCOR3, RDH11, RDH14, RDX, RECQL5, REEP3, REEP6, REL, RELL2, REPIN1, RETREG2, RETREG3, RETSAT, REV1, REV3L, REX1BD, REXO1, REXO4, RFK, RFWD3, RFX1,
RFX2, RFXANK, RFXAP, RGL2, RGL3, RGS5, RGS9BP, RHBDD2, RHBDD3, RHBG, RHNO1, RHOA, RHOB, RHOC, RHOF, RHOT2, RHPN1, RHPN1-AS1, RIC1, RIC8A, RICTOR, RIDA, RIF1, RILPL1, RIN2,
RING1, RIOK1, RIOX1, RIPK2, RLIG1, RMC1, RMND1, RMP64, RMRP, RNASE2, RNASE2CP, RNASE4, RNASE7, RNASET2, RND1, RNF103, RNF114, RNF123, RNF138P1, RNF139, RNF149, RNF166, RNF168, RNF19A, RNF19B,
RNF213, RNF24, RNF31, RNF40, RNF43, RNF44, RNF6, RNF7, RNFT1, RNH1, RNU11, RNU12, RNU4ATAC, RO60, ROCK1P1, ROCK2, ROM1, ROMO1, RPAP1, RPAP2, RPAP3, RPGRIP1L, RPIA, RPL10, RPL10A,
RPL12, RPL13, RPL13A, RPL13AP5, RPL14, RPL15, RPL17, RPL17-C18orf32, RPL18, RPL19, RPL22L1, RPL23, RPL23A, RPL23AP53, RPL24, RPL26, RPL27A, RPL28, RPL29, RPL3, RPL31, RPL34, RPL36, RPL37, RPL38,
RPL41, RPL5, RPL6, RPL7A, RPL8, RPL9, RPLP0, RPLP1, RPLP2, RPN2, RPP25L, RPP40, RPPH1, RPRD1B, RPS10, RPS10-NUDT3, RPS12, RPS14, RPS15, RPS15A, RPS19, RPS19BP1, RPS2, RPS20, RPS21,
RPS24, RPS25, RPS27, RPS27A, RPS28, RPS3, RPS3A, RPS5, RPS6, RPS6KB1, RPS6KB2, RPS7, RPS8, RPS9, RRAGA, RRAGC, RRAS, RRBP1, RRN3, RRP15, RRP1B, RRP7BP, RRP8, RSAD1, RSBN1L,
RSL1D1, RSL24D1, RSPH3, RSRC2, RSRP1, RSU1, RTEL1, RTEL1-TNFRSF6B, RTKN, RTL10, RTN4, RTTN, RUBCN, RUFY1, RUFY2, RUNDC1, RUNDC3A, RUSF1, RUVBL2, RWDD1, RWDD2A, S100P, S100PBP, SACK1D, SACK1G,
SACM1L, SAFB, SAFB2, SAMD1, SAMD4A, SAMD4B, SAMM50, SAP130, SAP18, SAP30, SAP30BP, SAP30L, SAR1A, SAR1B, SARDH, SARM1, SAT1, SAT2, SAV1, SBDSP1, SBF2, SBNO2, SCAF1, SCAF11, SCAF4,
SCAF8, SCAMP3, SCAND1, SCAND3, SCARB1, SCARNA16, SCARNA2, SCARNA27, SCD, SCFD1, SCLT1, SCMH1, SCN8A, SCN9A, SCRIB, SCRT1, SCRT2, SDC1, SDC4, SDCBP, SDHA, SDHAF1, SDHAF2, SDHAF3, SDHC,
SDR39U1, SEC11C, SEC13, SEC14L1, SEC14L4, SEC16A, SEC22B, SEC22C, SEC23A, SEC23IP, SEC24A, SEC31A, SEC61B, SEC63, SELENOI, SELENOP, SELENOW, SEMA4C, SEMA7A, SENP1, SENP6, SENP7, SEPHS2, SEPSECS, SEPTIN10,
SEPTIN11, SEPTIN2, SERAC1, SERF2-C15ORF63, SERINC1, SERINC3, SERINC4, SERPINA6, SERPINB1, SERPINB8, SERPINB9, SERPINE1, SERPINF1, SERPINF2, SERTAD1, SERTAD2, SESN2, SESTD1, SETBP1, SETD3, SETD5, SETD9, SETX, SEZ6L2, SF1,
SF3A2, SF3A3, SF3B1, SF3B3, SF3B6, SFPQ, SFT2D1, SFT2D2, SFT2D3, SFXN5, SGCE, SGF29, SGK2, SGMS1, SGPP1, SGSM2, SGTA, SH2B1, SH2B2, SH2B3, SH3BP2, SH3GL1, SH3YL1, SHARPIN, SHC2,
SHC3, SHCBP1, SHLD2, SHPK, SIAH1, SIAH2, SIL1, SIN3A, SIRAL2, SIRT1, SIRT3, SIRT5, SIRT7, SIVA1, SIX5, SKA1, SKA3, SKI, SKIDA1, SKIL, SKP1, SLBP, SLC10A3, SLC12A4, SLC12A5,
SLC13A5, SLC15A2, SLC16A1, SLC16A10, SLC16A3, SLC16A5, SLC16A9, SLC17A2, SLC17A5, SLC17A9, SLC19A2, SLC1A4, SLC1A5, SLC20A1, SLC20A2, SLC22A23, SLC22A4, SLC23A1, SLC25A1, SLC25A10, SLC25A13, SLC25A17, SLC25A20, SLC25A21, SLC25A28,
SLC25A29, SLC25A3, SLC25A33, SLC25A36, SLC25A39, SLC25A4, SLC25A42, SLC25A45, SLC25A5, SLC25A5-AS1, SLC25A6, SLC26A1, SLC27A4, SLC2A1, SLC2A4RG, SLC2A8, SLC30A1, SLC30A10, SLC30A5, SLC30A6, SLC30A9, SLC33A1, SLC33A2, SLC34A3, SLC35A1,
SLC35A3, SLC35A5, SLC35B2, SLC35D1, SLC35E1, SLC35F5, SLC35H1, SLC36A4, SLC38A1, SLC38A10, SLC38A2, SLC39A10, SLC39A11, SLC39A13, SLC39A14, SLC39A3, SLC39A4, SLC3A2, SLC40A1, SLC43A1, SLC44A1, SLC45A4, SLC46A1, SLC49A4, SLC4A1AP,
SLC51B, SLC52A2, SLC5A3, SLC5A6, SLC5A9, SLC66A1, SLC66A2, SLC66A3, SLC67A2, SLC6A8, SLC71A1, SLC7A1, SLC7A11, SLC7A5, SLC7A5P2, SLC7A6, SLC7A6OS, SLC8B1, SLC9A1, SLC9A8, SLC9B1, SLC9D1, SLCO4A1, SLF2, SLPI,
SLTM, SLX4IP, SLX9, SMAD1, SMAD3, SMAD4, SMAD6, SMAP1, SMARCA1, SMARCA4, SMARCAD1, SMARCAL1, SMARCD2, SMC5, SMC6, SMCHD1, SMG1, SMG6, SMG7, SMG7-AS1, SMG8, SMIM13, SMIM14, SMIM26, SMIM29,
SMNDC1, SMO, SMOC1, SMOX, SMPD4, SMPDL3A, SMURF1, SMURF2, SMYD2, SNAI1, SNAP23, SNAP29, SNAP47, SNAPC4, SNAPC5, SND1, SNHG1, SNHG11, SNHG12, SNHG20, SNHG29, SNHG3, SNHG32, SNHG5, SNHG6,
SNHG7, SNHG8, SNHG9, SNN, SNORA13, SNORA16A, SNORA17A, SNORA17B, SNORA21, SNORA24, SNORA3A, SNORA44, SNORA48, SNORA50C, SNORA52, SNORA57, SNORA61, SNORA64, SNORA67, SNORA70, SNORA71D, SNORA71E, SNORA78, SNORA84, SNORD101,
SNORD104, SNORD110, SNORD12B, SNORD12C, SNORD15A, SNORD1C, SNORD2, SNORD24, SNORD25, SNORD26, SNORD27, SNORD28, SNORD29, SNORD36B, SNORD42B, SNORD43, SNORD44, SNORD45A, SNORD45C, SNORD46, SNORD48, SNORD49A, SNORD49B, SNORD50A, SNORD50B,
SNORD54, SNORD55, SNORD58A, SNORD58B, SNORD58C, SNORD60, SNORD61, SNORD68, SNORD74, SNORD75, SNORD76, SNORD77, SNORD95, SNORD96A, SNRNP200, SNRNP27, SNRNP48, SNRNP70, SNRPB, SNRPB2, SNRPD3, SNTA1, SNTB1, SNTB2, SNURF,
SNX1, SNX10, SNX17, SNX21, SNX27, SNX29, SNX3, SNX30, SNX33, SNX5, SNX6, SNX8, SNX9, SOAT1, SOCS1, SOCS5, SOCS7, SOD1, SOD2, SON, SORBS1, SOS1, SOWAHC, SOX12, SOX13,
SOX9, SP1, SP2, SP3, SP5, SPAG4, SPAG8, SPATA2, SPATA20, SPATS2L, SPECC1L, SPEN, SPEN-AS1, SPG21, SPG7, SPHK1, SPHK2, SPIDR, SPMIP4, SPNS1, SPOCK2, SPOP, SPOUT1, SPPL2B, SPPL3,
SPR, SPRED1, SPRED2, SPRY2, SPRY4, SPRYD3, SPRYD4, SPSB2, SPSB3, SPTAN1, SPTBN1, SPTSSA, SPTY2D1, SQLE, SQSTM1, SRC, SRCAP, SRCIN1, SRD5A3, SREBF2, SREK1, SREK1IP1, SRF, SRP54, SRR,
SRRM2, SRSF1, SRSF2, SRSF3, SRSF5, SRSF6, SRSF7, SS18L1, SS18L2, SSB, SSBP1, SSBP4, SSH3, SSNA1, SSR1, SSR4P1, ST20, ST20-AS1, ST20-MTHFS, ST3GAL2, ST3GAL3, ST3GAL5, STAG1, STAM2, STARD4,
STARD9, STAT1, STAT3, STAT6, STAU1, STAU2, STC2, STEAP2, STIM2, STIP1, STK11IP, STK17A, STK17B, STK25, STK35, STK38, STK4, STK40, STKLD1, STMN1, STMP1, STN1, STOML2, STRA13, STRADA,
STRADB, STRAP, STRIP1, STRN, STRN3, STRN4, STT3B, STX10, STX16, STX16-NPEPL1, STX18, STX4, STX6, STXBP2, STXBP3, STXBP5, STXBP6, STYXL1, SUCLG1, SUGP1, SUGP2, SUGT1, SULT2A1, SUMF2, SUMO2,
SUN1, SUN5, SUPT16H, SUPT3H, SUPT4H1, SUPT7L, SURF4, SURF6, SVBP, SWI5, SWSAP1, SWT1, SYAP1, SYMPK, SYN3, SYNCRIP, SYNGAP1, SYNGR1, SYNGR2, SYNJ1, SYNJ2, SYNM, SYNRG, TAB1, TACC3,
TACO1, TADA2A, TAF10, TAF15, TAF1B, TAF1D, TAF4, TAF5L, TAF6L, TAF9, TAMM41, TAOK1, TAOK3, TARS1, TATDN3, TAX1BP1, TAX1BP3, TBC1D10B, TBC1D13, TBC1D16, TBC1D17, TBC1D19, TBC1D20, TBC1D22A, TBC1D7,
TBCC, TBCCD1, TBCD, TBL1X, TBL2, TBP, TBX3, TBX6, TCAF1, TCAIM, TCF12, TCF25, TCP1, TCTA, TDP1, TDP2, TDRD3, TDRP, TEDC1, TEFM, TELO2, TEN1, TEN1-CDK3, TENT2, TENT4A,
TENT4B, TERF2IP, TESC, TESK2, TEX10, TEX9, TF, TFAP4, TFB2M, TFCP2, TFE3, TFEB, TFRC, TGFA, TGFB1, TGIF2, TGIF2-RAB5IF, TGM2, TGOLN2, TGS1, THADA, THAP11, THAP4, THAP5, THEM4,
THNSL1, THRAP3, THSD1P1, THUMPD1, THUMPD2, TIA1, TIGD1, TIGD2, TIGD3, TIGD5, TIGD6, TIMCC, TIMM13, TIMM29, TIMM44, TIMP2, TIMP3, TINAGL1, TINF2, TIPARP, TIPARP-AS1, TIPE1, TJAP1, TJP2, TK1,
TK2, TLCD4-RWDD3, TLE1, TLE3, TLE6, TLN1, TLX2, TM2D1, TM2D2, TM7SF2, TM9SF1, TM9SF3, TMA16, TMBIM1, TMBIM4, TMCC1, TMCO6, TMED5, TMEM101, TMEM126A, TMEM127, TMEM129, TMEM140, TMEM141, TMEM147,
TMEM14A, TMEM14B, TMEM14C, TMEM150A, TMEM167A, TMEM169, TMEM179B, TMEM181, TMEM183A, TMEM183BP, TMEM184C, TMEM186, TMEM198, TMEM198B, TMEM205, TMEM208, TMEM214, TMEM219, TMEM222, TMEM223, TMEM230, TMEM237, TMEM238, TMEM242, TMEM245,
TMEM25, TMEM256, TMEM256-PLSCR3, TMEM259, TMEM263, TMEM268, TMEM33, TMEM37, TMEM39A, TMEM41A, TMEM41B, TMEM50B, TMEM52, TMEM60, TMEM63B, TMEM64, TMEM65, TMEM68, TMEM69, TMEM70, TMEM80, TMEM87B, TMEM9, TMEM94, TMEM9B,
TMSB10, TMT1B, TMUB2, TMX1, TMX4, TNFRSF10D, TNFRSF12A, TNFRSF1A, TNFSF4, TNFSF9, TNNC1, TNPO3, TNRC18, TOB1, TOB2, TOB2P1, TOMM22, TOMM34, TOMM40, TOMM40L, TOMM5, TOMM6, TOP1, TOP3B, TOR1AIP1,
TOR1AIP2, TOR4A, TOX4, TP53INP1, TP53INP2, TPCN1, TPCN2, TPD52L2, TPGS1, TPI1, TPI1P2, TPP2, TPRA1, TPRN, TPT1, TPX2, TRA2A, TRA2B, TRADD, TRAF3IP2-AS1, TRAF4, TRAF6, TRAF7, TRAK2, TRAM2,
TRAP1, TRAPPC12, TRAPPC13, TRAPPC4, TRAPPC5, TRAPPC6A, TRAPPC6B, TRDMT1, TRIB1, TRIB3, TRIM15, TRIM23, TRIM24, TRIM25, TRIM28, TRIM33, TRIM35, TRIM37, TRIM44, TRIM46, TRIM47, TRIM52, TRIM56, TRIM71, TRIM8,
TRIP10, TRIP12, TRIP13, TRIP4, TRIR, TRMO, TRMT10A, TRMT10C, TRMT11, TRMT112, TRMT1L, TRMT2A, TRMT61B, TRMU, TRNAU1AP, TRNP1, TRPC1, TRPC4AP, TRPM6, TRPM7, TRUB1, TRUB2, TSC1, TSC2, TSC22D4,
TSEN15, TSEN2, TSEN54, TSFM, TSG101, TSGA10, TSLIG3B, TSNARE1, TSNAXIP1, TSPAN4, TSPYL1, TSR1, TSSK6, TST, TTBK2, TTC14, TTC17, TTC19, TTC32, TTC38, TTC4, TTC41P, TTC7A, TTC9C, TTI1,
TTI2, TTLL12, TTLL6, TTPAL, TTR, TUBA1B, TUBA1C, TUBA4A, TUBA4B, TUBB2A, TUBB3, TUBB4B, TUBD1, TUBG1, TUBGCP3, TUBGCP5, TUBGCP6, TUFM, TUFT1, TULP3, TUT1, TUT4, TUT7, TVP23B, TWF1,
TWF2, TXN2, TXNDC11, TXNDC12, TXNDC17, TXNDC9, TXNIP, TYK2, TYW1B, TYW5, U2SURP, UAP1, UBA2, UBA3, UBA52, UBAP1, UBAP2, UBB, UBC, UBE2B, UBE2D1, UBE2D4, UBE2E3, UBE2F, UBE2F-SCLY,
UBE2I, UBE2J1, UBE2K, UBE2L3, UBE2N, UBE2Q1, UBE2R2, UBE2S, UBE2W, UBE2Z, UBE3B, UBE3D, UBFD1, UBOX5, UBP1, UBQLN1, UBR2, UBR3, UBR4, UBR5, UBTD1, UBTD2, UBXN2A, UBXN4, UCHL5,
UCKL1, UCMA, UEVLD, UFSP1, UGDH, UGP2, UIMC1, ULK1, ULK3, UMPS, UNC50, UNC79, UNC93A, UNK, UQCC1, UQCC5, UQCC6, UQCRB, UQCRH, URB2, URGCP, USF3, USO1, USP10, USP14,
USP18, USP19, USP22, USP24, USP3, USP30, USP31, USP32, USP34, USP36, USP37, USP39, USP42, USP43, USP47, USP48, USP8, UTP14C, UTP18, UTP4, UTS2B, VAC14, VAMP1, VAMP5, VASN,
VAT1, VAX2, VBP1, VCF1, VDAC1, VEGFA, VEZF1, VHL, VIL1, VIRMA, VKORC1, VMA12, VMA22, VMO1, VNN3P, VPS13B, VPS13D, VPS25, VPS26B, VPS28, VPS33A, VPS36, VPS37A, VPS45, VPS4B,
VPS54, VPS9D1, VSNL1, VTA1, VTI1B, VTN, VWA8, WAC, WASF1, WASH2P, WASHC4, WASHC5, WASL, WBP2, WBP4, WDFY1, WDPCP, WDR1, WDR11, WDR24, WDR27, WDR31, WDR36, WDR4, WDR43,
WDR45, WDR45B, WDR48, WDR55, WDR59, WDR5B, WDR74, WDR81, WDR82, WDR83OS, WDTC1, WEE1, WFDC3, WNK4, WRNIP1, WSB1, WTAP, WWP2, XBP1, XPO1, XPO5, XPO6, XPO7, XRCC2, XRCC4,
XRCC5, XRN1, XRN2, XYLT2, YAP1, YARS1, YARS2, YBEY, YBX3, YEATS2, YES1, YIF1B, YIPF2, YIPF3, YPEL3, YPEL5, YRDC, YTHDC1, YTHDF1, YWHAB, YWHAG, YWHAQ, YY1, ZBED11, ZBED3,
ZBED4, ZBTB1, ZBTB10, ZBTB11, ZBTB14, ZBTB2, ZBTB20, ZBTB21, ZBTB25, ZBTB34, ZBTB35, ZBTB37, ZBTB4, ZBTB42, ZBTB44, ZBTB45, ZBTB7A, ZBTB7B, ZC3H10, ZC3H12A, ZC3H12C, ZC3H15, ZC3H4, ZC3H6, ZC3H7A,
ZC3HAV1, ZC3HC1, ZCCHC14, ZCCHC3, ZCWPW1, ZDHHC4, ZER1, ZFAND1, ZFAND2B, ZFAND3, ZFAND4, ZFAND5, ZFAS1, ZFP1, ZFP14, ZFP30, ZFP36, ZFP36L2, ZFP69B, ZFPL1, ZFPM1, ZFR, ZFTA, ZFTRAF1, ZHX1,
ZHX1-C8orf76, ZHX2, ZIM2, ZKSCAN2, ZKSCAN5, ZMAT3, ZMPSTE24, ZMYM2, ZMYND8, ZNF10, ZNF100, ZNF101, ZNF114, ZNF121, ZNF14, ZNF143, ZNF148, ZNF165, ZNF174, ZNF207, ZNF211, ZNF219, ZNF221, ZNF23, ZNF230,
ZNF236, ZNF248, ZNF252P, ZNF252P-AS1, ZNF253, ZNF268, ZNF274, ZNF276, ZNF280A, ZNF296, ZNF318, ZNF335, ZNF337, ZNF341, ZNF346, ZNF362, ZNF367, ZNF384, ZNF391, ZNF394, ZNF414, ZNF436, ZNF436-AS1, ZNF440, ZNF444,
ZNF446, ZNF451, ZNF487, ZNF490, ZNF500, ZNF501, ZNF503, ZNF503-AS2, ZNF512, ZNF512B, ZNF517, ZNF524, ZNF526, ZNF549, ZNF552, ZNF555, ZNF557, ZNF563, ZNF564, ZNF569, ZNF57, ZNF570, ZNF571, ZNF574, ZNF579,
ZNF580, ZNF581, ZNF584, ZNF589, ZNF592, ZNF596, ZNF598, ZNF614, ZNF621, ZNF623, ZNF625, ZNF625-ZNF20, ZNF627, ZNF629, ZNF638, ZNF639, ZNF641, ZNF646, ZNF652, ZNF655, ZNF664, ZNF664-RFLNA, ZNF668, ZNF669, ZNF687,
ZNF692, ZNF7, ZNF700, ZNF703, ZNF706, ZNF709, ZNF721, ZNF740, ZNF747, ZNF750, ZNF76, ZNF766, ZNF767P, ZNF768, ZNF770, ZNF771, ZNF773, ZNF775, ZNF778, ZNF780A, ZNF786, ZNF787, ZNF791, ZNF800, ZNF816,
ZNF816-ZNF321P, ZNF837, ZNF839, ZNF878, ZNFX1, ZNHIT2, ZNRD2, ZNRF1, ZNRF2, ZSCAN32, ZSCAN9, ZSWIM1, ZSWIM3, ZSWIM4, ZSWIM7, ZXDC, ZYG11B, ZYX, ZZZ3
